GO term: response to wounding
Species: Canis lupus familiaris
Database: Gene Ontology annotations
Description: Any process that results in a change in state or activity of a cell or an organism (in terms of movement, secretion, enzyme production, gene expression, etc.) as a result of a stimulus indicating damage to the organism.
Identifier: GO:0009611
Synonyms: physiological response to wounding
Parent terms: is a response to stress
Child terms with annotated genes: wound healing (130); response to axon injury (9); inflammatory response to wounding (9)
Aspect: biological process
Evidence codes: IBA biological aspect of ancestor; IEA electronic annotation; ISS sequence or structural similarity

Genes annotated directly (4):
- ANKRD22 (ankyrin repeat domain 22): involved in, IBA
- FGFR1OP2 (FGFR1 oncogene partner 2): involved in, IBA; IEA
- PDGFB (platelet derived growth factor subunit B): involved in, ISS
- TGFB1 (transforming growth factor beta 1): involved in, IEA; ISS

Genes annotated directly: involved in, IEA (18):
CERS2, DDIT3, EDNRA, F2, F2R, INHBB, NPPC, NPR2, NRP1, ODAM, RIPOR1, SYT11, TGFB2, TNC, WNT1, ZFP36, ZFP36L1, ZFP36L2

Further genes annotated to more specific terms (138):
P2RY8 CLDN1 CHMP4A VKORC1 MYH9 PPL F2RL2 NDNF EVPL CCR2 TREM2 ANGPTL3 ARL8B PLCG2 ALOX15 FBLN1 RAP2B DYSF ADRA2B F12 ENTPD1 F13A1 STXBP3 FER1L5 DSP
SARM1 UBASH3B GP9 EPB41L4B LOC609612 F5 MIA3 F13B ARHGAP24 THBS1 MCAM CD40LG HMOX1 CHMP2A F3 ANGPT2 CSPG5 FERMT3 BLOC1S4 F9 TLR4 IL6 NFKBIZ F10 FGF10
WNT5A MACF1 BLOC1S3 HIF1A VWF GATA2 APOH MYOF F8 CHMP4C MORN4 PDGFRA HBEGF ANGPT4 TOR1A TUBB1 ANGPTL2 ANGPTL1 P2RY1 ADRA2C COL3A1 ADRA2A PDCD10 YAP1 SYTL4
CHMP3 SMPD1 ANGPTL7 GATA1 HPSE LRG1 ANGPTL4 F7 SRF TYRO3 NOTCH2 ITGA5 RASA3 HGFAC ANGPT1 FGF1 FGB SYT7 FGG CTSG F2RL3 RAB3A FN1 P2RY12 TLR3
PROC DDR1 ARHGEF19 PRCP TNF DST ITGB3 FGL1 PEAR1 F2RL1 INS NREP GATA4 PLEC RHOA FIBP ADIPOR2 MPIG6B DCBLD2 PDPN TFPI2 FGA SERPIND1 GAP43 CHMP1A
ARHGAP35 FGL2 CHMP7 CHMP2B CD44 THBD PLET1 NOG IL10RB CD34 SLC6A4 AXL ANGPTL6
